# RNF31

Organism: Homo sapiens
Source: Harmonizome dataset Pathway Commons Protein-Protein Interactions
Set type: interacting protein
Association: protein-protein associations from low-throughput or high-throughput protein-protein interaction data
Measurement: association by data aggregation

ring finger protein 31. The protein encoded by this gene contains a RING finger, a motif present in a variety of functionally distinct proteins and known to be involved in protein-DNA and protein-protein interactions. [provided by RefSeq, Jul 2008] (NCBI Entrez Gene Database, 55072)

Genes (72):
CCDC14 TNFRSF1A DCAF7 BIRC2 NOD2 IKBKG PITX1 NR0B2 IRAK1 SKIC8 PRKCB NFKBIA ATXN7 KIF1A MIB1 TBK1 GFI1B WDR1 RIPK1 DIABLO HNF4A CHUK PLSCR1 AKAP8L USP7
UBC MTPAP CALCOCO2 UBR4 ATXN1 TXLNA UBR5 RBCK1 SHARPIN OTUB1 TANK AZI2 VCP IKBKB UBA1 NDUFA8 TRAF2 ATN1 TRIM25 NOS3 SMAD3 RIGI TRAF3 CDC40 WRNIP1
TNF USP15 UBE2D1 N4BP1 WDR82 UBE2D3 TNFAIP3 USP9X SOCS3 APBA3 TRAF1 BIRC3 NR0B1 TRAF6 RPS27A IKBKE ESR1 TAB1 RIPK2 MALT1 NFKB2 TRADD

Link: http://www.ncbi.nlm.nih.gov/gene/55072
